MMP23A (Homo sapiens): relations recorded in MSigDB transcription factor motif sets

MMP23A has its expression controlled by ARNT; GATA1; GATA6; MAX; MYC; PAX5; TEAD1.